Organism: Homo sapiens
Source: Harmonizome dataset InterPro Predicted Protein Domain Annotations
Set type: protein domain
Association: protein-protein domain associations by sequence similarity to domain signatures
Measurement: association by computational motif search

Genes (19):
- ALDH9A1 (aldehyde dehydrogenase 9 family member A1)
- ALDH1A1 (aldehyde dehydrogenase 1 family member A1)
- ALDH1L2 (aldehyde dehydrogenase 1 family member L2)
- ALDH5A1 (aldehyde dehydrogenase 5 family member A1)
- ALDH3B1 (aldehyde dehydrogenase 3 family member B1)
- ALDH1A2 (aldehyde dehydrogenase 1 family member A2)
- ALDH4A1 (aldehyde dehydrogenase 4 family member A1)
- ALDH1B1 (aldehyde dehydrogenase 1 family member B1)
- ALDH16A1 (aldehyde dehydrogenase 16 family member A1)
- ALDH8A1 (aldehyde dehydrogenase 8 family member A1)
- ALDH1A3 (aldehyde dehydrogenase 1 family member A3)
- ALDH7A1 (aldehyde dehydrogenase 7 family member A1)
- ALDH1L1 (aldehyde dehydrogenase 1 family member L1)
- ALDH3B2 (aldehyde dehydrogenase 3 family member B2)
- ALDH6A1 (aldehyde dehydrogenase 6 family member A1)
- ALDH18A1 (aldehyde dehydrogenase 18 family member A1)
- ALDH2 (aldehyde dehydrogenase 2 family member)
- ALDH3A1 (aldehyde dehydrogenase 3 family member A1)
- ALDH3A2 (aldehyde dehydrogenase 3 family member A2)

Gene list: Aldehyde dehydrogenase, C-terminal
Link: https://www.ebi.ac.uk/interpro/entry/IPR016163
